# ligand-gated channel activity

Organism: Saccharomyces cerevisiae S288C
Source: Gene Ontology annotations
Aspect: molecular function
Evidence codes: IDA direct assay

Enables the transmembrane transfer of a solute by a channel that opens when a specific ligand has been bound by the channel complex or one of its constituent parts.

Genes annotated directly (1):
- AYR1 (acylglycerone-phosphate reductase): enables, IDA PMID:28916712

Further genes annotated to more specific terms (6):
- CSC1 (Csc1p)
- CSG2 (mannosylinositol phosphorylceramide synthase regulatory subunit)
- PHM7 (Phm7p)
- RSN1 (Rsn1p)
- SPO75 (Spo75p)
- YVC1 (Yvc1p)

Identifier: GO:0022834
Parent terms: is a gated channel activity
Child terms with annotated genes: ligand-gated monoatomic ion channel activity (6); monoatomic ion-gated channel activity (5)
